Organism: Homo sapiens
Source: ChEA3, Enrichr query co-occurrence library
Content: the 300 genes that most often appear with the factor in gene lists submitted for enrichment analysis

Co-occurring genes (298):
NCOA3, BHLHE40, EGR1, JUN, CDKN1A, ATF3, FOS, DUSP12, DUSP6, KLF6, HOOK2, JUNB, PXDN, KLF4, MYC, MCL1, NFKBIA, BCL6, CEBPB, SOCS3, PDPK1, NFIL3, SGK1, ZFP36L1, FOSL2,
ARID5B, DDIT4, RUNX1, TNFAIP3, STAT3, FOXO3, ABCA1, ICAM1, NR3C1, NRIP1, NAMPT, MAFF, IRF1, ZFP36, NFE2L2, BTG1, ERRFI1, THBS1, TXNIP, EFNA2, IRS2, PIK3R1, GADD45B, HIF1A, TRAF3,
AHR, ETS2, BTG2, STAT1, ARRDC3, AURKB, CTDSP2, DDR2, LRIG1, KLF9, SLC38A1, RHOB, SLC38A2, VEGFA, HMOX1, NFKBIZ, AHNAK, IER3, GADD45A, DUSP5, ELL2, DLEC1, ITM2C, PHLDA1, NDRG1,
IL6ST, TRIB1, CD44, HECA, PFKFB3, JMJD1C, VIM, SOD2, LONP1, CITED2, FEM1C, ETS1, SERPINE1, ANXA1, CSRNP1, FNDC3B, POLR1G, CPEB4, PRNP, NFKB1, MAP3K1, SERPINB8, KLF10, HIVEP2, RGS2,
TCF7L2, COLEC11, CLIC4, PICALM, PLAUR, SDC4, CCND1, KLF3, CXCL10, TGFBR2, HHAT, PRKCSH, TSC22D3, AFF1, MBNL1, BIRC3, CSTB, WSB1, SKIL, ZEB2, DST, CTSS, UTRN, MYH9, MXD1,
TGM2, RND3, SMAD3, MAFB, UGCG, ADM, LGALS3, SLC2A1, GLUL, B2M, SMAD7, SLC7A11, SOX4, SLC2A3, PDE4B, TGIF1, TINAGL1, EPAS1, PELI1, ADD3, TSC22D1, PTP4A1, PRDM1, PLPPR3, KLHL24,
NOCT, PTPN12, FLNB, TIPARP, IQGAP1, IGF1R, FN1, CCN2, ID2, RORA, PLIN2, AKAP13, ABHD2, RAB8B, PPP1R15A, PNRC1, EMP1, NABP1, FOXP1, ANXA2, CCND2, LCOR, CEBPD, TNFAIP2, VCAN,
ERBIN, CCNG2, MEF2A, TGFBR1, AKAP12, FOXO1, BCL2L11, LITAF, PTP4A3, CXCR4, BNIP3L, SLC20A1, NEDD9, PTGS2, EGR2, NR4A1, MTCH1, HOOK1, PMAIP1, MARCKS, INSIG1, SQSTM1, TGFBI, MCM2, NFAT5,
REL, PIGU, GATD3, FKBP5, IRF2BP2, IFNGR1, IER5, KDM7A, BCL3, CHD7, AFF4, ZFP36L2, GABARAPL1, HERPUD1, CD83, HOOK3, KCTD12, GBP2, BMP2K, MAF, CEMIP2, LDLR, ATP2B1, TFRC, SMIM29,
RBMS1, NR4A2, FNDC3A, MXI1, SLC6A6, SRCAP, HBEGF, ACSL1, LIFR, ZFHX3, MAP3K8, BAZ1A, ATXN1, AGO2, JAK2, IFRD1, HIPK3, GNPDA1, LPP, EP300, ACTN1, GADD45G, DNPEP, CTSC, SDCBP,
APP, KDM6B, CTSB, DNAJB9, MEF2C, ENC1, ZFAND5, CDK6, ACTB, PITRM1, JUND, PLPP3, HBP1, CREBRF, CHD2, GNA13, CD55, CCN1, CDC42EP3, KLF7, STK17B, EZR, NRP1, IFIT3, XBP1P1,
ITGA6, MED13L, TIMP3, SPAG9, BASP1, EGFR, ZEB1, ID3, PLK2, NR1D2, JARID2, CNTN1, ADAM9, C3, GDF15, LYN, TENT5A, DDX3X, IGFBP3, HSP90AA1, LRRFIP1, SP3, PDLIM5

Transcription factor: BACH1 (BTB domain and CNC homolog 1)
